# FOXD1 (forkhead box D1)

Organism: Homo sapiens
Source: ChEA3 tissue library, circulatory
Content: genes co-expressed with the factor in samples of this tissue

Co-expressed genes (300):
ASB1, KDELR3, ASPHD1, C11orf24, TPBG, BRSK1, C12orf75, TPM2, LOXL1, CHPF, LOX, AFP, NXF3, VAX2, LARP6, SYDE1, CREB3L1, GYS1, CLEC11A, TM6SF2, STBD1, RP11-29H23.5, TEAD3, SCARF2, LIF,
MOK, CACNG7, ITM2C, WSB2, RGS4, NMNAT2, DRP2, CBR1, PMM1, TGFBI, PIK3R2, SNX24, ADAM21, SOAT2, CD200, GFPT2, MAGEE1, GMPPA, CTD-2616J11.11, ARHGAP1, EPDR1, SEC14L2, SIPA1L1, IGFBP6, ZNF239,
EMP3, GLI2, FERMT1, LOXL3, ATXN10, ADAMTS12, TAGLN, NPTN, KRT79, RTL9, WNK4, MXRA7, CERCAM, MYL9, MYADM, ARF4, PITX3, JKAMP, PGRMC1, SPATA9, TMEM198, RAB3A, SELENOM, STC2, DRAP1,
TNFRSF12A, DIPK1A, DERL1, ACTBL2, CCDC89, MAPRE3, LRP12, KCTD11, GIP, RTL8C, RP11-340E6.1, COPS7A, LGALS3BP, SEMA7A, SELENOT, TUSC3, PPDPF, RP11-301M17.1, CNIH3, M1AP, TMEM158, ULBP2, COPZ2, TAF13, ZG16B,
BCL2L2, AL590763.16, NXPH4, UAP1, MAP1A, FGF5, ANXA5, HCG4, SMIM3, WDR88, TAGLN3, MEIS3, MACROH2A2, FKBP10, GARS1, CHRNA9, GLIPR1, CALU, ZNF560, BAG2, SH3BP1, NDFIP2, THY1, HDDC2, COL1A2,
MEAK7, MXRA8, PAQR9, CKAP4, S100A11, APOA5, MFAP5, TUBB2A, SH3KBP1, NCDN, ARSK, ASPH, ORMDL3, FCRLA, NT5C1B, HGD, ATP6V1D, ERLEC1, PAPSS2, BDKRB1, UROS, MAP2K3, C10orf90, RIN1, TRIM61,
CDH2, EMC7, CDCP1, CIMAP1C, ARHGEF40, SPRED2, DOK4, TBC1D10A, DOK1, POFUT2, ACOX2, ARSB, AMPD2, SUSD4, CCIN, ERGIC1, B4GALT4, NTNG2, PAPPA, RRAS2, ADAMTS2, PIP4P2, CMKLR2, ZNF703, UXS1,
UBE2Z, ENO2, MAP6, RCN3, GRAMD2B, PEX19, AC098614.2, PDLIM2, LDHA, SERPINI1, AVEN, KLHL21, FOXL1, IRS1, IFNWP19, FAM174A, RP11-404P21.8, SRXN1, CAP1, FGF2, STK39, VASN, EFEMP2, SRPRA, BET1L,
SGPP1, EXT2, CYB5R2, TIMP1, SH3RF1, MICAL2, EPS8L2, RAB3B, RARG, ADGRB2, TADA3, CREB3, CDKN2A, TLCD1, ENC1, TGFBR3L, PPM1AP1, TFG, EPG5, ICAM5, ATP6AP2, ANXA11, STAMBP, AMIGO2, GRIN2D,
RP11-564P9.1, COL1A1, GARIN1B, SPRYD3, RRAGA, HIGD1A, CLMP, BDNF, TRGV7, MBOAT2, ZDHHC9, ADAMTSL5, CTSLP1, AC004967.7, NIT2, MRAS, INHBA, BAIAP2L2, RFTN1, MMP14, SUPT20HL1, DNAAF8, GPC1, SLC25A43, DEPDC7,
CORO2B, ELOF1, TTPAL, KRABD1, C22orf46P, RP11-611L7.2, CDH6, SEZ6L2, SERTAD2, HOXC4, RP11-8H2.1, PRAF2, PGK1, RPL29P19, ALOXE3, GATA4, GUCY2F, C1orf53, METAP1, SLAMF9, SOWAHC, MPP2, SLC1A1, ZP1, TBX3,
PCDHGA12, KRTAP2-3, GSDME, RSU1, PLEKHN1, TCTA, ATP6V1E1, C1orf122, ALDH1A3, RP11-359E7.3, AC007389.1, CH17-472G23.1, UST, ANGPT1, HFE, HS3ST3A1, GGT7, ANXA6, FAM167A, CD44, FOXL2, AC241585.1, HAS2, PRKCD, TSPAN13
